GO0045666 positive regulation of neuron differentiation
Homo sapiens, miEAA, miRWalk GO mature

microRNAs (102):
- hsa-let-7a-5p
- hsa-let-7b
- hsa-let-7b-5p
- hsa-let-7c-5p
- hsa-let-7d-5p
- hsa-let-7e-5p
- hsa-miR-1-3p
- hsa-miR-103a-3p
- hsa-miR-10a-5p
- hsa-miR-122-5p
- hsa-miR-1224-3p
- hsa-miR-124-3p
- hsa-miR-125a-5p
- hsa-miR-125b-5p
- hsa-miR-126-3p
- hsa-miR-126-5p
- hsa-miR-128-3p
- hsa-miR-130b-3p
- hsa-miR-132-3p
- hsa-miR-133a-3p
- hsa-miR-133b
- hsa-miR-140-5p
- hsa-miR-141-3p
- hsa-miR-145-5p
- hsa-miR-146b-5p
- hsa-miR-148a-3p
- hsa-miR-148b-3p
- hsa-miR-150-5p
- hsa-miR-155-5p
- hsa-miR-15a-5p
- hsa-miR-15b-5p
- hsa-miR-16-5p
- hsa-miR-17-3p
- hsa-miR-17-5p
- hsa-miR-181b-5p
- hsa-miR-183-5p
- hsa-miR-185-5p
- hsa-miR-186-5p
- hsa-miR-192-5p
- hsa-miR-193b-3p
- hsa-miR-196a-5p
- hsa-miR-197-3p
- hsa-miR-19b-3p
- hsa-miR-200a-3p
- hsa-miR-200b-3p
- hsa-miR-200c-3p
- hsa-miR-204-5p
- hsa-miR-205-5p
- hsa-miR-20a-5p
- hsa-miR-21-5p
- hsa-miR-210-3p
- hsa-miR-211-5p
- hsa-miR-215-5p
- hsa-miR-22-3p
- hsa-miR-221-3p
- hsa-miR-222-3p
- hsa-miR-223-3p
- hsa-miR-23a-3p
- hsa-miR-25-3p
- hsa-miR-26a-5p
- hsa-miR-26b-5p
- hsa-miR-27a-3p
- hsa-miR-296-3p
- hsa-miR-29a-3p
- hsa-miR-29b-3p
- hsa-miR-29c-3p
- hsa-miR-30a-5p
- hsa-miR-30c-5p
- hsa-miR-30d-5p
- hsa-mir-31
- hsa-miR-31-3p
- hsa-miR-31-5p
- hsa-miR-320a-3p
- hsa-miR-320c
- hsa-miR-324-5p
- hsa-miR-335-5p
- hsa-miR-339-5p
- hsa-miR-342-3p
- hsa-miR-34a-5p
- hsa-miR-34b-3p
- hsa-miR-34c-5p
- hsa-miR-369-5p
- hsa-miR-375-3p
- hsa-miR-409-3p
- hsa-miR-423-5p
- hsa-miR-424-5p
- hsa-miR-429
- hsa-miR-455-3p
- hsa-miR-522-3p
- hsa-miR-615-3p
- hsa-miR-7-5p
- hsa-miR-708-5p
- hsa-miR-744-5p
- hsa-miR-769-5p
- hsa-miR-877-3p
- hsa-miR-9-3p
- hsa-miR-9-5p
- hsa-miR-92a-3p
- hsa-miR-93-3p
- hsa-miR-93-5p
- hsa-miR-96-5p
- hsa-miR-98-5p
